# cranioectodermal dysplasia 4

Organism: Caenorhabditis elegans
Source: Alliance of Genome Resources disease annotations
Evidence codes: IEA electronic annotation

A cranioectodermal dysplasia that has material basis in compound heterozygous mutation in the WDR19 gene on chromosome 4p14.

Associated genes (1):
- dyf-2 (WD repeat-containing protein dyf-2): implicated via orthology, IEA based on WDR19 (Hsa)

Identifier: DOID:0080806
Synonyms: CED4
Parent terms: is a cranioectodermal dysplasia
